positive regulation of elastin catabolic process (GO:0110015)
Homo sapiens, miEAA, GO Annotations mature

microRNAs (1):
hsa-miR-181b-5p
